Organism: Homo sapiens
Source: Enrichr library Virus-Host PPI P-HIPSTer 2020
Set type: human proteins that interact, or are predicted to interact, with a virus or viral protein
Resource: http://phipster.org/

Genes (46):
- WASF1 (WASP family member 1)
- ENAH (ENAH actin regulator)
- ELAVL1 (ELAV like RNA binding protein 1)
- EP300 (EP300 lysine acetyltransferase)
- LILRB1 (leukocyte immunoglobulin like receptor B1)
- TP53 (tumor protein p53)
- FASLG (Fas ligand)
- ARHGEF4 (Rho guanine nucleotide exchange factor 4)
- SRC (SRC proto-oncogene, non-receptor tyrosine kinase)
- RAPH1 (Ras association (RalGDS/AF-6) and pleckstrin homology domains 1)
- CD8A (CD8 subunit alpha)
- BRCA1 (BRCA1 DNA repair associated)
- DAAM1 (dishevelled associated activator of morphogenesis 1)
- EGFR (epidermal growth factor receptor)
- NPM1 (nucleophosmin 1)
- EVL (Enah/Vasp-like)
- DIAPH1 (diaphanous related formin 1)
- MSN (moesin)
- GRB2 (growth factor receptor bound protein 2)
- EZR (ezrin)
- HSP90AB1 (heat shock protein 90 alpha family class B member 1)
- ESR1 (estrogen receptor 1)
- ITGA4 (integrin subunit alpha 4)
- PDE4D (phosphodiesterase 4D)
- ARHGEF11 (Rho guanine nucleotide exchange factor 11)
- FMNL1 (formin like 1)
- STAT1 (signal transducer and activator of transcription 1)
- B2M (beta-2-microglobulin)
- SRPK2 (SRSF protein kinase 2)
- HSPA5 (heat shock protein family A (Hsp70) member 5)
- CDK2 (cyclin dependent kinase 2)
- CTNNB1 (catenin beta 1)
- SNRPE (small nuclear ribonucleoprotein polypeptide E)
- GSK3B (glycogen synthase kinase 3 beta)
- FN1 (fibronectin 1)
- VCAM1 (vascular cell adhesion molecule 1)
- SUMO2 (small ubiquitin like modifier 2)
- FBXO11 (F-box protein 11)
- HSP90AA1 (heat shock protein 90 alpha family class A member 1)
- PFAS (phosphoribosylformylglycinamidine synthase)
- BAG3 (BAG cochaperone 3)
- TARS1 (threonyl-tRNA synthetase 1)
- ARRB2 (arrestin beta 2)
- VARS1 (valyl-tRNA synthetase 1)
- STAT3 (signal transducer and activator of transcription 3)
- MEX3C (mex-3 RNA binding family member C)

Gene set: Norovirus Hu/Norwalk/10183/2009/VNM protein p48 (gene: POL)
